Organism: Arabidopsis thaliana
Source: Gene Ontology annotations
Aspect: molecular function
Evidence codes: IBA biological aspect of ancestor

Genes annotated directly (1):
- MSH3 (homolog of DNA mismatch repair protein MSH3): contributes to, IBA

GO term: DNA insertion or deletion binding
Binding to a double-stranded DNA region containing an insertion or a deletion.
Identifier: GO:0032135
Synonyms: insertion binding
Parent terms: is a mismatched DNA binding
